# NKX6-2 (NK6 homeobox 2)

Organism: Homo sapiens
Source: ChEA3 tissue library, circulatory
Content: genes co-expressed with the factor in samples of this tissue

Co-expressed genes (300):
BAIAP3 RPL17-C18orf32 ANKRD19P NACA4P UBXN11 DDTL DEGS2 PTGDR2 LDLRAD2 RPL7P26 BANF1P3 RPL21P75 RPS4XP22 RPL12P15 RPL29P12 RP11-140L24.4 RPL23AP57 CFL1P2 RP11-352E6.2 CABP7 RP11-574K11.31 ACTN4P1 RPL23AP63 MTRNR2L3 RPL23AP37
CCT5P2 CTC-260F20.3 RPL10AP6 RPL7P36 RP11-468E2.2 RPL21P4 RP11-326E7.1 RP11-1029M24.1 RP11-435I10.4 RP11-159H3.1 RP11-757G14.3 KRT18P10 EEF1A1P4 GRIK5 EEF1A1P29 EEF1A1P24 HNRNPA1P61 LPAR4 ZNF90 SLC5A10 RPSAP29 PHOX2A SPAG8 RP11-183G22.1 RP11-146N23.1
SLC5A2 ITGB4 RP11-561B11.2 RPL5P18 CTD-2192J16.22 GS1-257G1.1 RP4-706A16.3 RP11-58A17.2 RPL5P9 EEF1A1P22 RP11-296A18.5 RPS15AP5 CPLX1 PPP1R14BP2 RP11-553P9.1 RPL12P33 AC016894.1 EMCN RPSAP45 EEF1A1P38 WDR45BP1 EEF1A1P12 FUNDC2P2 RPS2P2 RPS4XP13
RP11-9L18.2 RPL9P7 EEF1A1P13 RP11-342F17.1 RP11-104D3.2 EEF1A1P19 RAD9A P2RY11 AP000281.1 COL8A2 HNRNPCP3 RPL7AP33 CCDC74BP1 RPS3AP43 B3GNT4 INO80B-WBP1 RPS2P35 RPL7P47 HNRNPA1P34 AGBL5 RMND5B TOMM20L GS1-393G12.13 RPL36A-HNRNPH2 RP11-483K5.2
EEF1A1P9 CATSPERH CTD-2576F9.1 RP11-335F8.2 RPL12P13 EEF1A1P25 RP5-1057J7.1 CIMIP2B CAV2 RP11-568J23.1 EEF1A1P33 RPL13P12 FOXP3 RP1-228H13.2 SPINT1 RP11-475C16.1 RP3-486D24.1 BCAM EIF3CL RP11-771F20.1 RPL12P19 MTCO1P2 PPIAP15 RPL5P27 UBE2R2
GPR62 AC092569.2 RPS14P4 DLEC1 MIMS3P MMACHC RPL21P9 PDE4DIPP4 RP3-342P20.2 GS1-184P14.2 RP4-738P11.3 HNRNPA1P12 PHKG1 WWTR1 RP11-219G10.1 RPL7AP8 ESPN RPL13AP3 TPT1P11 TPT1P12 CRTAC1 HNRNPA3P7 RP11-112J1.1 RPL7AP34 HMGN2P13
RP11-439L8.2 SERPINH1P1 CNN2P4 AC000089.3 EEF1A1P28 HNRNPA1P63 RPL28 GAPDHP67 RP11-286H14.4 REC8 EIF4BP2 IDI2 EIF4BP7 CTC-448F2.3 RPL10P1 RPL5P5 GOLGA7B RP11-685B14.1 HLA-H PDGFRL RP11-476B13.2 RP11-10D7.5 RPL7P59 HNRNPA1P21 CRACDL
RP1-292B18.1 AIF1L RP11-14C10.2 RFK CTD-2013N17.1 AFG3L2P1 CKS1BP6 RPL4P3 MYL12BP2 RNASEK-C17orf49 ACTG1P15 IPO8P1 PMCH FTH1P16 RPL19P20 CMIP RPL7AP58 BRD3 RPSAP75 LSMEM2 FAM120A2P RP11-632C17__A.1 RPL7P48 RPL7AP30 CCDC175
SDHAF2 RPSAP55 MTND6P22 EXOC5P1 ADAMTS18 ZMAT3 ATP5F1AP2 SCX HSPA8P20 RPL17P26 RP11-277B15.1 HNRNPA1P35 RPL7P10 FXYD6 HOXA10-HOXA9 HMGN1P38 P2RX5-TAX1BP3 HMGB3P17 RPS2P48 PABPC4 RPL31 ITGA10 LAP3P2 RP11-345K20.2 KRT18P44
POLRMTP1 AC005014.5 PDLIM1P1 ATP6V1C2 RTF1 C5orf24 TREH RP11-193H5.2 KRT19P1 PKMP4 POTEF CMBL RP5-988G15.1 HPCA RP11-432F4.2 RPL7P12 RPL13 ALDH3A1 RP11-734J24.1 NFIC HNRNPA1P65 CTD-2272G21.2 RPL29P7 HNRNPA1P52 RPL7P11
NR2F2 NT5C3AP1 RPL17P50 RPL29P3 RP11-144C15.2 BRD4 RBMXP1 HLA-G RPL32 RPL3P7 RPL4P4 PABPC1P10 CTC-281F24.2 ADAMTS7P1 FOXB1 HNRNPCP4 HMGB3P5 EEF1GP3 BTF3P13 TKT RPS10P27 HMGB1P37 PABPC1 RP11-23F23.3 RP11-459A10.1
BDH2P1 RPS3AP6 RPL23AP51 PPP2R5E RPL23A FOXN3P1 GAPDHP69 FTH1P7 PPIAP6 SC22CB-1E7.1 SNX19P2 EIF4A1P10 PCDH17 PGAM1P12 RPS3AP9 RPL39L RPS28 MTMR10 SNX22 CCN6 RPS8 MAPRE2 NACA2 RPL17P44 RPL13AP6
